Organism: Pseudomonas aeruginosa PAO1
Source: iModulonDB, dataset precise411
Method: independent component analysis of an RNA expression compendium
Expression variance explained: 0.48%

Member genes:
- PA1646: chemotaxis transducer [Cell motility]
- glyA2 (PA2444): serine hydroxymethyltransferase [Amino acid transport and metabolism]
- PA2762: hypothetical protein [Function unknown]
- PA3236: glycine betaine-binding protein [Amino acid transport and metabolism]
- PA3467: major facilitator superfamily transporter [Amino acid transport and metabolism]
- PA4505: ABC transporter ATP-binding protein [Inorganic ion transport and metabolism]
- PA4506: peptide ABC transporter ATP-binding protein [Inorganic ion transport and metabolism]
- PA5082: ABC transporter [Amino acid transport and metabolism]
- PA5376: ABC transporter ATP-binding protein [Amino acid transport and metabolism]
- PA5377: ABC transporter permease [Intracellular trafficking, secretion, and vesicular transport]
- PA5378: hypothetical protein [Amino acid transport and metabolism]
- sdaB (PA5379): L-serine dehydratase [Amino acid transport and metabolism]
- gbdR (PA5380): protein GbdR [Transcription]
- PA5381: hypothetical protein
- PA5396: hypothetical protein [Amino acid transport and metabolism]
- PA5397: hypothetical protein [Function unknown]
- dgcA (PA5398): dimethylglycine catabolism protein DgcA [Energy production and conversion]
- dgcB (PA5399): dimethylglycine catabolism protein DgcB [Energy production and conversion]
- PA5400: electron transfer flavoprotein subunit alpha [Energy production and conversion]
- PA5401: hypothetical protein [Energy production and conversion]
- gbcA (PA5410): protein GbcA [Inorganic ion transport and metabolism]
- gbcB (PA5411): protein GbcB [Energy production and conversion]
- glyA1 (PA5415): serine hydroxymethyltransferase [Amino acid transport and metabolism]
- soxB (PA5416): sarcosine oxidase subunit beta [Amino acid transport and metabolism]
- soxD (PA5417): sarcosine oxidase subunit delta [Amino acid transport and metabolism]
- soxA (PA5418): sarcosine oxidase subunit alpha [Energy production and conversion]
- soxG (PA5419): sarcosine oxidase subunit gamma [Amino acid transport and metabolism]
- purU2 (PA5420): formyltetrahydrofolate deformylase [Nucleotide transport and metabolism]
- fdhA (PA5421): glutathione-independent formaldehyde dehydrogenase [Amino acid transport and metabolism]

iModulon: SouR iModulon
Regulator: SouR or DguR
Function: Sarcosine Catabolism
Category: Amino Acid and Nucleotide Biosynthesis
Overlap with the known regulon: precision 24%, recall 78%
